Organism: Homo sapiens
Source: ChEA3 tissue library, brain
Content: genes co-expressed with the factor in samples of this tissue

Co-expressed genes (299):
ZNF441, ZNF189, ZNF502, RANP5, RP11-497J7.1, RP11-119D9.4, ZC2HC1B, OSTN, KLHL28, AC015922.7, RP13-488H8.1, TIGD1, AC010547.9, THAP12P8, COX6CP7, AC011998.4, RP11-577N1.2, CLEC4E, DDHD1, CFL1P7, RP11-646I6.3, RALGAPA1P1, DEFB129, TECRL, TPTEP1,
HIF1A, TRAPPC3L, RP11-798K23.5, ARID5B, CTB-20D2.1, DUXAP9, NXNL2, BNIP3L, HTN1, TPH2, TEX35, CFAP69, GPR139, RSPRY1, BMS1P2, TCF4, LINC02898, RP11-455G16.1, ESF1, RP11-576C12.1, RBBP6, CARINH, GALR1, RP11-553D4.2, MYOM3,
NUDT19P5, AP002962.1, CYSLTR2, DPY19L2, CNOT8, FAM231D, OR55B1P, RP11-82O19.2, TOP2B, KB-288A10.17, RP11-572P18.1, UGGT2, MCOLN3, FOXG1, ENPP7P3, ALG10B, ANKRD28, MCTP2, DEPDC5, DELEC1, DPYSL2, HBP1, RANBP17, CTD-2554C21.2, ZNF471,
CCDC169, CAPZA1, RDH16, RP11-153M7.3, KDM6A, CCDC82, RP11-569G9.7, ZNF540, TENT2, POTEC, SLFN12L, CHD9, TSBP1, NUDT3, DCLRE1C, MMP16, RP11-108A14.2, MPPED2, EIF4E, RP11-453N18.1, TMEM33, ZNF638, CACNB2, AL023806.1, TOB1,
NREP, C2orf80, AL662852.1, AL929561.1, BX248413.1, CR388407.1, CR547123.1, CR933783.1, LETMD1, PHIP, UBR2, MAP1B, REXO1L1P, RP11-749H20.3, NLGN1, ACOT11, CYSLTR1, GCSAML, SSR1, PPP1R8P1, PPIP5K2, C9orf72, TTLL13, SPATA6L, ZNF160,
FBXO24, INTS6, AC013267.1, MAP4K5, PTEN, GADL1, LDHAL6CP, KCNE4, ACTG1P20, ZNF286A, CASP14, ATP5F1AP10, RP3-520B18.1, OLA1P3, P2RX5, PCMTD2, CEP350, PKD1L3, ZC3H11D, SLC15A2, GRSF1, PGAP1, AKR1B15, FANCB, PARP15,
HEY1, ANO5, RP11-259P15.4, CTC-359D24.3, CTCFL, RP11-697E2.6, CST7, RP11-568K15.1, ANKRD10, OGA, ARHGAP15, SREK1, DNTTIP2, STX8P1, RP11-277E18.2, ASTN2, VDAC2P2, NLGN4Y, DCUN1D4, FRK, SRSF6, RFX3, RP4-669P10.19, GPR137C, ASB3,
RP11-268I9.1, BMS1P1, C1orf56, SPTLC3, HTRA4, TMEM212, C5orf22, AC006042.8, XAF1, ARID1B, ETNK1, NAA25, LRP2BP, LONP2, WDR19, SNRPFP2, TCAF2, NUDT4, ADH4, LILRB4, UTS2B, DCTN5, SRD5A1, SCART1, KAT6B,
SHISA9, SEPTIN7, OFD1P7Y, OPHN1, BAZ2B, ZNF410, SSBP2, FCRL5, ZDHHC13, SLCO4C1, DCX, NBPF26, SUGT1, ZNF292, RP11-307A17.2, POU2AF1, TUBA1A, KYNU, ATP10B, SFT2D2, LCLAT1, GOLGA6L9, STMN1, LHX2, EYA3,
TTC34, EFHC1, P4HA1, CCND2, WDR48, FAR2P2, APOL4, IGFL4, PNLIPRP1, MEIOB, POU5F2, FAM171B, IGDCC4, PUM2, SLC30A2, ORC4, TCF23, SF3B1, GEN1, EHBP1, CLN5, CHRM5, RP11-51L5.5, BAG4, ZNF564,
RP11-111F5.6, BMS1P7, STON2, RP4-635E18.9, AK3P3, FAM13C, B3GALT1, AC008072.1, LINC00933, RP11-386I23.1, ABO, RPAP2, WDPCP, MIPOL1, OPRM1, RP11-484L7.2, TAGLN2P1, NFIA, DNAJB7, ADGRD1, RNF217, CLK1, SMIM14, SRGAP2C, FBXO15,
TOGARAM1, MTND2P2, TRMT13, HELB, MORC4, AC144530.1, ANKRD17, MRPL42, PAFAH1B2, ZNF83, ZSCAN30, RBPJ, DDX18, DNAJA2, RAB33B, KRT8P50, RP11-351O1.4, HEATR4, PCDHA4, POLR1HASP, CEPT1, FSIP2, ARFGEF1, SPATA1

Transcription factor: ZNF23 (zinc finger protein 23)
